RNA polymerase I transcription regulator complex
Mus musculus, Gene Ontology annotations

A transcription factor complex that acts at a regulatory region of a gene transcribed by RNA polymerase I.

Identifier: GO:0000120
Parent terms: is a transcription regulator complex; is a nuclear protein-containing complex; part of nucleolus
Child terms with annotated genes: RNA polymerase transcription factor SL1 complex (5); RNA polymerase I core factor complex (2)
Aspect: cellular component
Evidence codes: IEA electronic annotation; TAS traceable author statement

Genes annotated directly (4):
- Taf1b (TATA-box binding protein associated factor, RNA polymerase I, B): part of, TAS PMID:9050847; IEA
- Taf1c (TATA-box binding protein associated factor, RNA polymerase I, C): part of, TAS PMID:9050847
- Tbp (TATA box binding protein): part of, TAS PMID:9050847
- Taf1a (TATA-box binding protein associated factor, RNA polymerase I, A): part of, TAS PMID:9050847; IEA

Further genes annotated to more specific terms (1):
- Taf1d (TATA-box binding protein associated factor, RNA polymerase I, D)
